# abnormal large intestine crypts of Lieberkuhn morphology

Organism: Mus musculus
Source: Mouse Genome Informatics, Mammalian Phenotype annotations of single-gene genotypes

any structural anomaly of the tubular intestinal glands found in the mucosal membranes of the large intestine

Genes whose perturbation gives this phenotype (36):
- Gimap5 (GTPase, IMAP family member 5): Gimap5<m1Btlr>/Gimap5<m1Btlr> PMID:20190135
- Akr1b8 (aldo-keto reductase family 1, member B8): Akr1b8<tm1Dgen>/Akr1b8<tm1Dgen> PMID:25538260
- Gpa33 (glycoprotein A33 transmembrane): Gpa33<tm1Jkhh>/Gpa33<tm1Jkhh> PMID:19856415
- Cftr (CF transmembrane conductance regulator): Cftr<tm2Cam>/Cftr<tm2Cam> PMID:7545494; Cftr<tm1Eur>/Cftr<tm1Eur> PMID:7556083
- Gfus (GDP-L-fucose synthase): Gfus<tm1Jbl>/Gfus<tm1Jbl> PMID:12186857
- Myc (Myc proto-oncogene, bHLH transcription factor): Myc<tm1.1Itl>/Myc<tm1.1Itl> PMID:22826434
- Mirc32: Mirc32<tm1.2Jtm>/Mirc32<tm1.2Jtm> PMID:24855947
- Lypd8 (LY6/PLAUR domain containing 8): Lypd8<tm2Ktak>/Lypd8<tm2Ktak> PMID:27027293
- Pycard (PYD and CARD domain containing): Pycard<tm1Flv>/Pycard<tm1Flv> PMID:21565393
- Klf5 (Kruppel-like transcription factor 5): Klf5<Gt(XB751)Byg>/Klf5<+> PMID:18395082
- Esr2 (estrogen receptor 2 (beta)): Esr2<tm1Unc>/Esr2<tm1Unc> PMID:16477031
- Apc (APC, WNT signaling pathway regulator): Apc<Min>/Apc<+> PMID:17332369
- Ltbp4 (latent transforming growth factor beta binding protein 4): Ltbp4<Gt(U3Cre)1Vmel>/Ltbp4<Gt(U3Cre)1Vmel> PMID:12208849
- Il22 (interleukin 22): Il22<tm1.1Lex>/Il22<tm1.1Lex> PMID:18264109
- Misp (mitotic spindle positioning): Misp<em2Nsas>/Misp<em2Nsas> PMID:36596561
- Slc26a3 (solute carrier family 26, member 3): Slc26a3<tm1Sole>/Slc26a3<tm1Sole> PMID:17001077
- Igf2bp1 (insulin-like growth factor 2 mRNA binding protein 1): Igf2bp1<Gt(OST33739)Lex>/Igf2bp1<Gt(OST33739)Lex> PMID:15121863
- Kras (Kras proto-oncogene, GTPase): Kras<tm2Tyj>/Kras<+> PMID:11323676; Kras<tm3Tyj>/Kras<+> PMID:11323676
- Hdac2 (histone deacetylase 2): Hdac2<Gt(W035F03)Joe>/Hdac2<Gt(W035F03)Joe> PMID:17909008
- Ednrb (endothelin receptor type B): Ednrb<tm1Ywa>/Ednrb<tm1Ywa> PMID:24945437
- Nlrp6 (NLR family, pyrin domain containing 6): Nlrp6<tm1Flv>/Nlrp6<tm1Flv> PMID:21565393
- Abcb1a (ATP-binding cassette, sub-family B member 1A): Abcb1a<tm1Bor>/Abcb1a<tm1Bor> PMID:9820555
- Tmem132a (transmembrane protein 132A): Tmem132a<tm1a(KOMP)Wtsi>/Tmem132a<tm1a(KOMP)Wtsi> PMID:39385148
- Il17re (interleukin 17 receptor E): Il17re<tm1Lex>/Il17re<tm1Lex> PMID:21993848
- Muc2 (mucin 2): Muc2<tm1Avel>/Muc2<tm1Avel> PMID:24945909; Muc2<wnn>/Muc2<wnn> PMID:18318598; Muc2<eey>/Muc2<eey> PMID:18318598
- Fpr2 (formyl peptide receptor 2): Fpr2<tm1.2Jimw>/Fpr2<tm1.2Jimw> PMID:23454745
- Tmem258 (transmembrane protein 258): Tmem258<tm1.1(KOMP)Vlcg>/Tmem258<+> PMID:27974209
- Fgf10 (fibroblast growth factor 10): Fgf10<tm1Ska>/Fgf10<tm1Ska> PMID:16956603; Fgf10<tm1Ska>/Fgf10<Tg(Myl3-lacZ)24Buck> PMID:16956603
- Gnai2 (G protein subunit alpha i2): Gnai2<tm1Lbi>/Gnai2<tm1Lbi> PMID:8613481
- Sav1 (salvador family WW domain containing 1): Sav1<tm1Dlim>/Sav1<tm1Dlim> PMID:18369314
- Vdr (vitamin D (1,25-dihydroxyvitamin D3) receptor): Vdr<tm1Ska>/Vdr<tm1Ska> PMID:11532865; Vdr<tm1Mbd>/Vdr<tm1Mbd> PMID:17962355
- Tmpo (thymopoietin): Tmpo<tm1.1Foi>/Tmpo<tm1.1Foi> PMID:18849980
- Prkdc (protein kinase, DNA activated, catalytic polypeptide): Prkdc<tm1Gcl>/Prkdc<tm1Gcl> PMID:9990036
- Agr2 (anterior gradient 2): Agr2<tm1.2Lpkn>/Agr2<tm1.2Lpkn> PMID:20025862
- Guca2a (guanylate cyclase activator 2a (guanylin)): Guca2a<tm1.1Mcoh>/Guca2a<tm1.1Mcoh> PMID:12466132
- Tlr2 (toll-like receptor 2): Tlr2<tm1Kir>/Tlr2<tm1Kir> PMID:20885960

Further genes annotated to more specific terms (18):
Il2, E2f4, Tvp23b, Nup35, Zranb1, Lpo, Klf4, Slc9a8, Nfil3, Ndst4, Slc12a2, Tcf7l2, Btbd8, Cyrib, Lep, Fam3d, Adamts18, Bdnf

Identifier: MP:0004842
Parent terms: is a abnormal large intestine morphology; is a abnormal crypts of Lieberkuhn morphology
Child terms with annotated genes: abnormal large intestine goblet cell morphology (24)
